GO term: chemoattractant activity
Species: Canis lupus familiaris
Database: Gene Ontology annotations
Description: Providing the environmental signal that initiates the directed movement of a motile cell or organism towards a higher concentration of that signal.
Identifier: GO:0042056
Parent terms: is a receptor ligand activity
Child terms with annotated genes: chemoattractant activity involved in axon guidance (1)
Aspect: molecular function
Evidence codes: IBA biological aspect of ancestor; IEA electronic annotation; ISS sequence or structural similarity

Genes annotated directly (3):
- CCL3 (chemokine (C-C motif) ligand 3): enables, ISS
- DEFB110 (defensin beta 110): enables, IEA; IBA
- VEGFA (vascular endothelial growth factor A): enables, IEA; ISS; IBA

Genes annotated directly: enables, IEA (14):
- NTF3 (neurotrophin 3)
- ALKBH1 (alkB homolog 1, histone H2A dioxygenase)
- A0A8I3S210
- MIF (macrophage migration inhibitory factor)
- LGALS3 (galectin 3)
- CXCL17 (C-X-C motif chemokine ligand 17)
- COLEC10 (collectin subfamily member 10)
- HMGB2 (high mobility group box 2)
- LOC119879418 (beta-defensin 107A-like)
- CXCL10 (C-X-C motif chemokine ligand 10)
- HGF (hepatocyte growth factor)
- BMP4 (bone morphogenetic protein 4)
- CBD103 (beta-defensin 103)
- DEFB4A (defensin, beta 4A)

Genes annotated directly: enables, IBA; IEA (9):
- DEFB114 (defensin beta 114)
- PGF (placental growth factor)
- VEGFB (vascular endothelial growth factor B)
- FGF10 (fibroblast growth factor 10)
- VEGFD (vascular endothelial growth factor D)
- DEFB109B (defensin beta 109B)
- A0A8I3S2K6
- SCG2 (secretogranin II)
- VEGFC (vascular endothelial growth factor C)

Further genes annotated to more specific terms (1):
WNT5A
